# ZNF354B (zinc finger protein 354B)

Organism: Homo sapiens
Source: ChEA3 tissue library, skin
Content: genes co-expressed with the factor in samples of this tissue

Co-expressed genes (300):
WDR74, CIITA, NLRC5, WDFY4, DOCK2, RNF213, IL10RA, AKNA, MYO1G, PLCB2, SIGLEC1, PARVG, NCKAP1L, TRAF3IP3, JAML, ADCY7, E2F3P1, DOCK8, PTPRC, TSPOAP1, PIK3R5, TRAJ1, COL6A5, ARHGAP30, SLAMF1,
TRAJ13, SLCO2B1, IKZF1, FMNL1, BIRC3, SYNE3, TRAJ3, TIFAB, ZNF831, FGD3, IL2RB, CD84, TRAJ2, CD163, CD74, TRAJ9, CYTIP, EVL, TRAJ19, TRAJ8, SNX20, ITK, SASH3, TRAJ26, RP11-1094M14.8,
RP11-686D22.10, TRAJ25, CYTH4, NBPF19, TRAJ7, LCP1, PIK3CG, PSTPIP1, FCGR2C, TRAJ21, SMG1P3, CARINH, TBC1D10C, TRAJ28, TOMM20P2, TRAJ17, NPIPB4, NLRC3, TRAJ14, TRAJ18, ARHGAP45, CD2, CORO1A, F13A1, STAB1,
TRAJ29, LAPTM5, FYB1, MYO1F, ITGAL, CLEC2D, RASAL3, CD3E, CSF1R, TRAJ12, TRAJ6, LDLRAD4, MRC1, BIN2, TRAJ33, COL6A6, ANKRD44, TRAJ20, FLT3, IKZF3, IL2RG, UBASH3A, FNBP1, PDSS1P1, TRAJ36,
U51561.1, NPIPB5, SLA, APOL6, TRAJ24, CD226, TRAJ16, FGD2, RASGRP1, MTCO2P33, GVINP1, CD80, SAMHD1, SKAP1, TRAJ5, IL21R, ZFHX3, AKAP13, TRAJ45, CCR7, CD5, SEMA4D, MPV17L, GPRIN3, TRAJ4,
PTPN7, TRAJ10, TRAJ31, CTHRC1P1, TFEC, PSD4, TMC8, NOTCH2NLA, C11orf21, FGL2, MPEG1, RP13-228J13.10, HCLS1, TRAJ37, MS4A6A, P2RY8, ACAP1, TRAJ44, RESF1, RASSF5, TIGD1, ITGB2, TRAC, ARHGAP25, LCP2,
CXCL9, AOAH, ELMO1, ARHGAP9, HLA-DQA1, JAK2, CYLD, ARHGAP4, ARHGEF6, IKBKB, CD4, ITGAM, CCDC88B, GBP5, ZZEF1, RP11-322D14.1, PLEKHM1P1, P2RY10, MLLT6, CD53, TRAJ22, ENTPD1, SMG1, TRAJ34, CYBB,
CFLAR, TAGAP, ALOX5, APOL3, HERC1, PPP1R16B, RCSD1, MYO15B, HLA-DPB1, TESPA1, SPN, VPS13D, UTRN, MYCBP2, CTLA4, SPOCK2, WIPF1, ATP2A3, TRAJ38, GPR174, FAM78A, KMT2D, ITGAX, TEP1, PRKCH,
CD48, ABCD2, KSR1, CLEC10A, TRAJ30, CCL18, B4GALNT2, INPP4A, FCGR2B, CXCR3, SIRPG, SPI1, SMG1P1, ADA2, CD3D, GIMAP3P, STARD9, CCDC141, HLA-DMB, HLA-DPA1, PARP14, COX6CP14, PTPRCAP, IL26, REL,
LY75, ITGB7, IL16, LINC02694, PEBP1P3, RASSF2, PCSK5, BATF, POLR2J3, PCNX1, TNFRSF1B, SFMBT2, HECTD4, TBX21, ABCA6, CLEC7A, ANTXRLP1, PTPN22, TRAJ46, PTPN6, RASSF4, PARP8, APOL4, CTD-2275D10.2, CCDC88C,
HLA-DOA, CYTH1, RP11-611O2.6, IRF8, TRBJ1-5, TIGIT, DNM1P47, TNFRSF4, BTK, STK4, CCL13, SELPLG, ANKRD30BL, WAS, TRBJ1-4, BLTP1, CXCR2P1, MACF1, GPR132, TRAJ27, CISH, TRBJ1-2, APOBR, CD28, PTPRE,
TRAJ39, RP11-351O1.3, ATXN3, TRBJ1-6, LNPEP, JAKMIP1, DENND2D, TRAJ32, SETX, IRF1, CCR5, BTLA, HLA-E, UNC13D, JAK3, TCF7, GIMAP5, TRAJ50, FMNL3, CXCR6, TRGV4, HSPA7, ST8SIA1, ELK4, LILRB5
